microRNA set: Ankrd40
Species: Mus musculus
Database: miEAA, NPInter mature

microRNAs (3):
- mmu-miR-377-3p
- mmu-miR-770-3p
- mmu-miR-6240
